# dpl-1 (Transcription factor dpl-1)

Organism: Caenorhabditis elegans
Source: TransmiR v3, ChIP-seq

Level 1: binding at a predicted promoter (62):
- cel-mir-71
- cel-mir-356a
- cel-mir-230
- cel-mir-73
- cel-mir-53
- cel-mir-87
- cel-mir-72
- cel-mir-4920
- cel-mir-86
- cel-mir-4932
- cel-mir-5545
- cel-mir-1832a
- cel-mir-2216
- cel-mir-8192
- cel-mir-8201
- cel-mir-58a
- cel-mir-4927
- cel-mir-4938
- cel-mir-51
- cel-mir-356b
- cel-mir-4924
- cel-mir-5595
- cel-mir-1824
- cel-mir-52
- cel-mir-4936
- cel-mir-228
- cel-mir-77
- cel-mir-2221
- cel-mir-4933
- cel-mir-78
- cel-mir-796
- cel-mir-8186-1
- cel-mir-8197
- cel-mir-800
- cel-mir-249
- cel-mir-1828
- cel-mir-2208a
- cel-mir-1833
- cel-mir-1829b
- cel-mir-5593-2
- cel-mir-2
- cel-mir-8206
- cel-mir-8205
- cel-mir-239a
- cel-mir-47
- cel-mir-60
- cel-mir-74
- cel-mir-1830
- cel-mir-2207
- cel-mir-799
- cel-mir-8212
- cel-mir-5549
- cel-mir-5550
- cel-mir-2218a
- cel-mir-8211
- cel-mir-246
- cel-mir-2218b
- cel-mir-243
- cel-mir-245
- cel-mir-354
- cel-mir-1832b
- cel-mir-2953

Level 2: binding at a promoter supported by high-throughput data (23):
cel-mir-2215, cel-mir-61, cel-mir-37, cel-let-7, cel-mir-38, cel-mir-4934, cel-mir-54, cel-mir-64, cel-mir-56, cel-mir-40, cel-mir-392, cel-mir-66, cel-mir-36, cel-mir-55, cel-mir-8186-2, cel-mir-229, cel-mir-41, cel-mir-272, cel-mir-250, cel-mir-39, cel-mir-65, cel-mir-35, cel-mir-2213
